# lysine-tRNA ligase activity

Organism: Bos taurus
Source: Gene Ontology annotations
Aspect: molecular function
Evidence codes: IEA electronic annotation

Catalysis of the reaction: ATP + L-lysine + tRNA(Lys) = AMP + diphosphate + L-lysyl-tRNA(Lys).

Genes annotated directly (1):
- KARS1 (lysyl-tRNA synthetase 1): enables, IEA

Identifier: GO:0004824
Synonyms: lysyl-tRNA synthetase activity
Parent terms: is a aminoacyl-tRNA ligase activity
